Phenotype: Autistic behavior (part 1 of 2)
Species: Homo sapiens
Database: Human Phenotype Ontology gene annotations
Description: Persistent deficits in social interaction and communication and interaction as well as a markedly restricted repertoire of activity and interest as well as repetitive patterns of behavior.
Identifier: HP:0000729
Synonyms: ASD; Autistic behaviour; Pervasive developmental disorder
Parent terms: is a Diagnostic behavioral phenotype
Child terms with annotated genes: Autism (299)

Genes with this phenotype in their diseases (485):
- ALMS1: Alström syndrome (ORPHA:64, occasional); Leber congenital amaurosis (ORPHA:65, occasional)
- NBEA (neurobeachin): neurodevelopmental disorder with or without early-onset generalized epilepsy (OMIM:619157, 12/24)
- NLGN4X: autism, susceptibility to, X-linked 2 (OMIM:300495, 4/10)
- DDX3X: X-linked intellectual disability-hypotonia-movement disorder syndrome (ORPHA:457260, frequent)
- RAB39B: intellectual developmental disorder, X-linked 72 (OMIM:300271, 1/9)
- GRIN2A: Developmental and epileptic encephalopathy with spike-wave activation in sleep (ORPHA:725, occasional); Landau-Kleffner syndrome (ORPHA:98818, frequent); epilepsy, focal, with speech disorder and with or without impaired intellectual development (OMIM:245570, 1/36)
- POLA1: X-linked intellectual disability, van Esch type (OMIM:301030, 1/9)
- RPE65: Leber congenital amaurosis (ORPHA:65, occasional)
- TMEM222: neurodevelopmental disorder with motor and speech delay and behavioral abnormalities (OMIM:619470, 2/17)
- NEXMIF: X-linked intellectual disability, Cantagrel type (OMIM:300912, 1/2); Epilepsy with myoclonic-atonic seizures (ORPHA:1942, occasional); X-linked intellectual disability, Cantagrel type (ORPHA:85277, very frequent)
- NPRL3: Familial focal epilepsy with variable foci (ORPHA:98820, occasional)
- TCF20: developmental delay with variable intellectual impairment and behavioral abnormalities (OMIM:618430, 1/2)
- SIM1: Obesity due to SIM1 deficiency (ORPHA:369873, occasional); 6q16 microdeletion syndrome (ORPHA:171829, occasional); SIM1-related Prader-Willi-like syndrome (ORPHA:398079, frequent)
- CRX: Leber congenital amaurosis (ORPHA:65, occasional)
- NF1: 17q11 microdeletion syndrome (ORPHA:97685, occasional)
- OPHN1: X-linked intellectual disability-cerebellar hypoplasia syndrome (ORPHA:137831, frequent)
- CAMTA1: Non-progressive cerebellar ataxia with intellectual disability (ORPHA:314647, frequent)
- OTX2: Leber congenital amaurosis (ORPHA:65, occasional)
- HPD: Tyrosinemia type 3 (ORPHA:69723, occasional)
- CHD2: developmental and epileptic encephalopathy 94 (OMIM:615369, 1/2); Epilepsy with myoclonic-atonic seizures (ORPHA:1942, occasional); Lennox-Gastaut syndrome (ORPHA:2382, frequent)
- NLGN1: autism, susceptibility to, 20 (OMIM:618830)
- PIGV: Hyperphosphatasia-intellectual disability syndrome (ORPHA:247262, occasional)
- MADD: neurodevelopmental disorder with dysmorphic facies, impaired speech, and hypotonia (OMIM:619005, 1/5)
- NAA10: microphthalmia, syndromic 1 (OMIM:309800, occasional); Ogden syndrome (ORPHA:276432, occasional)
- TAOK1: developmental delay with or without intellectual impairment or behavioral abnormalities (OMIM:619575, 3/20)
- RSPRY1: Progressive spondyloepimetaphyseal dysplasia-short stature-short fourth metatarsals-intellectual disability syndrome (ORPHA:457395, very frequent); progressive spondyloepimetaphyseal dysplasia-short stature-short fourth metatarsals-intellectual disability syndrome (OMIM:616723, 1/1)
- PRR12: neuroocular syndrome 1 (OMIM:619539, 2/3)
- UBAP2L: neurodevelopmental disorder with impaired language, behavioral abnormalities, and dysmorphic facies (OMIM:620494, 6/10)
- GDF6: Leber congenital amaurosis (ORPHA:65, occasional)
- DPP9: hatipoglu immunodeficiency syndrome (OMIM:620331, 2/4)
- GUCY2D: Leber congenital amaurosis (ORPHA:65, occasional)
- FZR1: developmental and epileptic encephalopathy 109 (OMIM:620145, 1/3)
- TRA2B: Ramond-Elliott neurodevelopmental syndrome (OMIM:621421, 3/12)
- SNX14: Intellectual disability-coarse face-macrocephaly-cerebellar hypotrophy syndrome (ORPHA:397709, frequent); autosomal recessive spinocerebellar ataxia 20 (OMIM:616354, 12/22)
- GNAQ: Sturge-Weber syndrome (ORPHA:3205, occasional)
- ZNF292: intellectual developmental disorder, autosomal dominant 64 (OMIM:619188, 17/27)
- TBCB: neurodevelopmental disorder with behavioral abnormalities and childhood-onset spastic paraplegia (OMIM:621382, 2/4)
- CC2D2A: Joubert syndrome with oculorenal defect (ORPHA:2318, frequent)
- ACBD6: neurodevelopmental disorder with progressive movement abnormalities (OMIM:620785, 13/27)
- TCF12: hypogonadotropic hypogonadism 26 with or without anosmia (OMIM:619718, 3/12)
- TRIM8 (tripartite motif containing 8): Early infantile developmental and epileptic encephalopathy (ORPHA:1934, occasional)
- DHX30 (DExH-box helicase 30): neurodevelopmental disorder with severe motor impairment and absent language (OMIM:617804, 7/12)
- KPTN: macrocephaly-developmental delay syndrome (OMIM:615637, 1/2); Macrocephaly-developmental delay syndrome (ORPHA:397612, occasional)
- BCOR: microphthalmia, syndromic 1 (OMIM:309800, occasional)
- JARID2: developmental delay with variable intellectual disability and dysmorphic facies (OMIM:620098, 9/16)
- SLC12A2 (solute carrier family 12 member 2): Delpire-McNeill syndrome (OMIM:619083, 3/6)
- DEAF1: Intellectual disability-epilepsy-extrapyramidal syndrome (ORPHA:468620, occasional)
- RPS6KC1: neurodevelopmental disorder with spasticity, thin corpus callosum, and decreased brain white matter (OMIM:621460, 2/11)
- COPZ1: severe congenital neutropenia 12 (OMIM:621439, 2/3)
- GATAD2B: Severe intellectual disability-poor language-strabismus-grimacing face-long fingers syndrome (ORPHA:363686, occasional)
- UNC13A: neurodevelopmental disorder with speech delay, movement abnormalities, and seizures (OMIM:621456, 1/1)
- GALT: Classic galactosemia (ORPHA:79239, occasional)
- GABRA1: Dravet syndrome (ORPHA:33069, frequent)
- RNU2-2: developmental and epileptic encephalopathy 119 (OMIM:621304, 14/18)
- SPTBN1: developmental delay, impaired speech, and behavioral abnormalities (OMIM:619475, 6/21)
- AGO1: neurodevelopmental disorder with language delay and behavioral abnormalities, with or without seizures (OMIM:620292, 24/30)
- TULP1: Leber congenital amaurosis (ORPHA:65, occasional)
- ZSCAN10: otofacial neurodevelopmental syndrome (OMIM:620910, 2/7)
- ALDH4A1: Hyperprolinemia type 2 (ORPHA:79101, occasional)
- KCNK3: developmental delay with sleep apnea (OMIM:621402, 1/1)
- CTCF: CTCF-related neurodevelopmental disorder (OMIM:615502, 10/50); CTCF-related neurodevelopmental disorder (ORPHA:363611, frequent)
- UPF3B: intellectual developmental disorder, X-linked, syndromic 14 (OMIM:300676, 4/8)
- CASP2: intellectual developmental disorder, autosomal recessive 80, with variant lissencephaly (OMIM:620653, 1/3)
- WAC: Facial dysmorphism-developmental delay-behavioral abnormalities syndrome due to WAC point mutation (ORPHA:466950, occasional); Facial dysmorphism-developmental delay-behavioral abnormalities syndrome due to 10p11.21p12.31 microdeletion (ORPHA:284169, occasional)
- CCNK (cyclin K): intellectual developmental disorder with hypertelorism and distinctive facies (OMIM:618147, 2/4)
- TUBB4B: Leber congenital amaurosis (ORPHA:65, occasional)
- RIMS2: cone-rod synaptic disorder syndrome, congenital nonprogressive (OMIM:618970, 5/6)
- BCORL1 (BCL6 corepressor like 1): Shukla-Vernon syndrome (OMIM:301029, 5/5)
- ASH1L: intellectual developmental disorder, autosomal dominant 52 (OMIM:617796, 4/6)
- KMT2C: Kleefstra syndrome due to a point mutation (ORPHA:261652, occasional); Kleefstra syndrome 2 (OMIM:617768, 3/6)
- ACSL4: intellectual developmental disorder, X-linked 63 (OMIM:300387, 1/4)
- NMNAT1: Leber congenital amaurosis (ORPHA:65, occasional)
- IMPDH1: Leber congenital amaurosis (ORPHA:65, occasional)
- GABRA2: developmental and epileptic encephalopathy, 78 (OMIM:618557, 2/4)
- PRODH: hyperprolinemia type 1 (OMIM:239500, 3/19)
- FOSL2: aplasia cutis-enamel dysplasia syndrome (OMIM:620789, 6/9)
- GON4L: Li-Takada-Miyake syndrome (OMIM:621212, 1/3)
- VPS13B: Cohen syndrome (OMIM:216550, 1/1)
- RNU5B-1: neurodevelopmental disorder with seizures and joint laxity (OMIM:621302, 6/13)
- KDM5A: El Hayek-Chahrour neurodevelopmental disorder (OMIM:620820, 7/7)
- DCX: Lissencephaly type 1 due to doublecortin gene mutation (ORPHA:2148, occasional)
- RALA (RAS like proto-oncogene A): Hiatt-Neu-Cooper neurodevelopmental syndrome (OMIM:619311, 3/3)
- TBX2 (T-box transcription factor 2): vertebral anomalies and variable endocrine and T-cell dysfunction (OMIM:618223, 1/4)
- RNF135: Overgrowth-macrocephaly-facial dysmorphism syndrome (ORPHA:137634, occasional)
- CTNNA2: cortical dysplasia, complex, with other brain malformations 9 (OMIM:618174, 7/7)
- NTNG2: neurodevelopmental disorder with behavioral abnormalities, absent speech, and hypotonia (OMIM:618718, 13/15)
- CHD5: parenti-mignot neurodevelopmental syndrome (OMIM:619873, 5/11)
- RLIM: intellectual disability, X-linked 61 (OMIM:300978, 3/4)
- AGO2: Lessel-Kreienkamp syndrome (OMIM:619149, 9/16)
- TFE3 (transcription factor binding to IGHM enhancer 3): intellectual developmental disorder, X-linked, syndromic, with pigmentary mosaicism and coarse facies (OMIM:301066, 1/2)
- SPECC1L (sperm antigen with calponin homology and coiled-coil domains 1 like): Teebi hypertelorism syndrome 1 (OMIM:145420, 1/2)
- STX1B: Genetic epilepsy with febrile seizure plus (ORPHA:36387, very rare)
- TOE1: pontocerebellar hypoplasia type 7 (OMIM:614969, 1/3)
- NSD1: Sotos syndrome (ORPHA:821, occasional)
- SMARCA2: blepharophimosis-impaired intellectual development syndrome (OMIM:619293, 1/13)
- CDK8: intellectual developmental disorder with hypotonia and behavioral abnormalities (OMIM:618748, 5/12)
- UGGT1: Congenital disorder of glycosylation, type IICC (OMIM:621381, 4/4)
- NSD2: Rauch-Steindl syndrome (OMIM:619695, 1/1)
- GABBR2: Atypical Rett syndrome (ORPHA:3095, very frequent); neurodevelopmental disorder with poor language and loss of hand skills (OMIM:617903, 1/1)
- HIVEP2: intellectual developmental disorder, autosomal dominant 43 (OMIM:616977)
- MAPK10 (mitogen-activated protein kinase 10): Lennox-Gastaut syndrome (ORPHA:2382, frequent)
- JAG2: muscular dystrophy, limb-girdle, autosomal recessive 27 (OMIM:619566, 1/23)
- CAMK2B (calcium/calmodulin dependent protein kinase II beta): intellectual developmental disorder, autosomal dominant 54 (OMIM:617799, 2/10)
- SPATA7: Leber congenital amaurosis (ORPHA:65, occasional)
- MID1: Opitz GBBB syndrome (ORPHA:2745, occasional)
- NOVA2: neurodevelopmental disorder with or without autistic features and/or structural brain abnormalities (OMIM:618859, 3/6)
- SLC35C1: leukocyte adhesion deficiency type II (OMIM:266265, 2/2); Leukocyte adhesion deficiency type II (ORPHA:99843, frequent)
- PACS1: Schuurs-Hoeijmakers syndrome (ORPHA:329224, occasional)
- ARID1A: Coffin-Siris syndrome (ORPHA:1465, occasional)
- CDH15: intellectual developmental disorder, autosomal dominant 3 (OMIM:612580, 1/5)
- ATP6V0A1: developmental and epileptic encephalopathy 104 (OMIM:619970, 1/2)
- SLC32A1: generalized epilepsy with febrile seizures plus, type 12 (OMIM:620755, 1/34); developmental and epileptic encephalopathy 114 (OMIM:620774, 2/4); Early infantile developmental and epileptic encephalopathy (ORPHA:1934, occasional); 1 more
- PACS2: developmental and epileptic encephalopathy, 66 (OMIM:618067, 4/14)
- UBA2: ACCES syndrome (OMIM:619959, 1/1)
- SMC1A: Atypical Rett syndrome (ORPHA:3095, very frequent); developmental and epileptic encephalopathy, 85, with or without midline brain defects (OMIM:301044, 2/10)
- GABRB3 (gamma-aminobutyric acid type A receptor subunit beta3): Lennox-Gastaut syndrome (ORPHA:2382, frequent)
- TBR1: Developmental delay-language impairment-dopa responsive dystonia-parkinsonism syndrome due to 2q24 microdeletion (ORPHA:1617, frequent)
- FGF13: Genetic epilepsy with febrile seizure plus (ORPHA:36387, very rare); developmental and epileptic encephalopathy, 90 (OMIM:301058, 4/7)
- PGAP3: Hyperphosphatasia-intellectual disability syndrome (ORPHA:247262, occasional)
- SLC13A1: hyposulfatemia with skeletal dysplasia (OMIM:621654, 1/1)
- RTL1: Temple syndrome due to paternal 14q32.2 hypomethylation (ORPHA:254531, occasional)
- CABP4: Leber congenital amaurosis (ORPHA:65, occasional)
- SCN3A: Familial focal epilepsy with variable foci (ORPHA:98820, occasional)
- NEUROG1: cranial dysinnervation disorder, congenital, with absent corneal reflex and developmental delay (OMIM:620469, 2/2)
- PIGP: Early infantile developmental and epileptic encephalopathy (ORPHA:1934, occasional)
- ALDH18A1: Autosomal dominant cutis laxa (ORPHA:90348, very rare); cutis laxa, autosomal dominant 3 (OMIM:616603, 1/3)
- NR4A2: Developmental delay-language impairment-dopa responsive dystonia-parkinsonism syndrome due to 2q24 microdeletion (ORPHA:1617, frequent)
- SCN2A: Early infantile developmental and epileptic encephalopathy (ORPHA:1934, occasional); Genetic epilepsy with febrile seizure plus (ORPHA:36387, very rare); Dravet syndrome (ORPHA:33069, frequent)
- CEP290: Leber congenital amaurosis (ORPHA:65, occasional); Joubert syndrome with oculorenal defect (ORPHA:2318, frequent)
- FRMPD4: intellectual developmental disorder, X-linked 104 (OMIM:300983, 4/7)
- HEXB: Sandhoff disease, juvenile form (ORPHA:309162, very rare)
- DMXL2: Early infantile developmental and epileptic encephalopathy (ORPHA:1934, occasional)
- PPP2R5D: Houge-Janssens syndrome type 1 (ORPHA:457279, frequent)
- MTSS2: intellectual developmental disorder with ocular anomalies and distinctive facial features (OMIM:620086, 2/3)
- MED13: intellectual developmental disorder 61 (OMIM:618009, 5/13)
- SMARCE1: Coffin-Siris syndrome (ORPHA:1465, occasional)
- CHD3: Snijders Blok-Campeau syndrome (OMIM:618205, 9/31)
- TMEM237: Joubert syndrome with oculorenal defect (ORPHA:2318, frequent)
- RSRC1: intellectual developmental disorder, autosomal recessive 70 (OMIM:618402, 1/4)
- LRAT (lecithin retinol acyltransferase): Leber congenital amaurosis (ORPHA:65, occasional)
- SVBP: neurodevelopmental disorder with ataxia, hypotonia, and microcephaly (OMIM:618569, 1/8)
- CACNA1E: Early infantile developmental and epileptic encephalopathy (ORPHA:1934, occasional)
- EP300: Menke-Hennekam Syndrome 2 (OMIM:618333, 2/2); Rubinstein-Taybi syndrome due to EP300 haploinsufficiency (OMIM:613684, 3/7)
- DLK1: Temple syndrome due to paternal 14q32.2 hypomethylation (ORPHA:254531, occasional)
- ACTL6B: intellectual developmental disorder with severe speech and ambulation defects (OMIM:618470, 3/5)
- RD3 (RD3 regulator of GUCY2D): Leber congenital amaurosis (ORPHA:65, occasional)
- NEUROD2: Early infantile developmental and epileptic encephalopathy (ORPHA:1934, occasional)
- KLHL20: neurodevelopmental disorder with early-onset seizures, facial dysmorphism, and behavioral abnormalities (OMIM:621390, 12/14)
- ATP6V1B2: DOORS syndrome (ORPHA:79500, occasional)
- GNB2: neurodevelopmental disorder with hypotonia and dysmorphic facies (OMIM:619503, 2/12)
- SCN9A: Genetic epilepsy with febrile seizure plus (ORPHA:36387, very rare); Dravet syndrome (ORPHA:33069, frequent)
- KDM2B: neurodevelopmental disorder with congenital cardiac defects and variable renal and ocular abnormalities (OMIM:621474, 5/14)
- NUS1: intellectual developmental disorder, autosomal dominant 55, with seizures (OMIM:617831, 1/3)
- DLL1: neurodevelopmental disorder with nonspecific brain abnormalities and with or without seizures (OMIM:618709, 6/14)
- UBR5: neurodevelopmental disorder with speech delay and behavioral abnormalities (OMIM:621372, 12/22)
- AFF3: KINSSHIP syndrome (OMIM:619297, 1/18)
- CDC42BPB: Chilton-Okur-Chung neurodevelopmental syndrome (OMIM:619841, 9/13)
- NTNG1: Atypical Rett syndrome (ORPHA:3095, very frequent)
- PRPH2: Leber congenital amaurosis (ORPHA:65, occasional)
- SYT1: Infantile hypotonia-oculomotor anomalies-hyperkinetic movements-developmental delay syndrome (ORPHA:522077, very frequent)
- CIC: intellectual developmental disorder, autosomal dominant 45 (OMIM:617600, 1/5)
- EIF5A: Faundes-Banka syndrome (OMIM:619376, 1/7)
- FAM177A1: neurodevelopmental disorder with white matter abnormalities and gait disturbance (OMIM:621152, 5/5)
- PDE4D: PDE4D haploinsufficiency syndrome (ORPHA:439822, occasional)
- ATP1A1: Primary hypomagnesemia-refractory seizures-intellectual disability syndrome (ORPHA:564178, frequent)
- MARK2: autosomal dominant intellectual developmental disorder 76 (OMIM:621285, 30/31)
- PGAP2: Hyperphosphatasia-intellectual disability syndrome (ORPHA:247262, occasional)
- AP1G1: Usmani-Riazuddin syndrome, autosomal dominant (OMIM:619467, 3/8)
- EHMT1: Kleefstra syndrome due to a point mutation (ORPHA:261652, occasional)
- KMT2B: Dystonia 28 (ORPHA:589618, occasional)
- CLN8: Northern epilepsy (ORPHA:1947, occasional)
- COG5: COG5-CDG (ORPHA:263487, occasional)
- PLCB4: auriculocondylar syndrome 2B (OMIM:620458, 1/1)
- PDZD8: intellectual developmental disorder with autism and dysmorphic facies (OMIM:620021, 4/4)
- SRRM2: intellectual developmental disorder, autosomal dominant 72 (OMIM:620439, 9/22)
- DEPDC5: Familial focal epilepsy with variable foci (ORPHA:98820, occasional); epilepsy, familial focal, with variable foci 1 (OMIM:604364, occasional)
- ARID1B: Coffin-Siris syndrome 1 (OMIM:135900, 1/9); Coffin-Siris syndrome (ORPHA:1465, occasional)
- RPS23: brachycephaly, trichomegaly, and developmental delay (OMIM:617412, 1/2)
- SCAF4: Fliedner-Zweier syndrome (OMIM:620511, 5/9)
- FERRY3: intellectual developmental disorder, autosomal recessive 66 (OMIM:618221, 2/8)
- THOC2: X-linked intellectual disability-short stature-overweight syndrome (ORPHA:457240, occasional)
- GTPBP1: neurodevelopmental disorder with characteristic facial and ectodermal features and tetraparesis 1 (OMIM:620888, 2/3)
- NCAPD2 (non-SMC condensin I complex subunit D2): microcephaly 21, primary, autosomal recessive (OMIM:617983, 1/1)
- SNRPN: Prader-Willi syndrome due to maternal uniparental disomy of chromosome 15 (ORPHA:98754, frequent); Prader-Willi syndrome due to paternal deletion of 15q11q13 type 2 (ORPHA:177904, frequent); Prader-Willi syndrome due to paternal deletion of 15q11q13 type 1 (ORPHA:177901, frequent)
- GABRD: Genetic epilepsy with febrile seizure plus (ORPHA:36387, very rare)
- KMT5B: intellectual developmental disorder, autosomal dominant 51 (OMIM:617788, 5/7)
- NFIX (nuclear factor I X): Malan overgrowth syndrome (OMIM:614753, 3/5)
- LCA5: Leber congenital amaurosis (ORPHA:65, occasional)
- MAGEL2: Schaaf-Yang syndrome (ORPHA:398069, frequent); Prader-Willi syndrome due to maternal uniparental disomy of chromosome 15 (ORPHA:98754, frequent); Prader-Willi syndrome due to paternal deletion of 15q11q13 type 2 (ORPHA:177904, frequent); 2 more
- QRICH1: Ververi-Brady syndrome 1 (OMIM:617982, 1/3)
- DNAJC21: Shwachman-Diamond syndrome (ORPHA:811, occasional)
- UBE3A (ubiquitin protein ligase E3A): Angelman syndrome due to maternal 15q11q13 deletion (ORPHA:98794, frequent)
- WFS1: Wolfram-like syndrome (ORPHA:411590, very frequent)
- CAPN15: oculogastrointestinal-neurodevelopmental syndrome (OMIM:619318, 2/5)
- GRIN1: Early infantile developmental and epileptic encephalopathy (ORPHA:1934, occasional); Bilateral generalized polymicrogyria (ORPHA:208447, occasional); neurodevelopmental disorder with or without hyperkinetic movements and seizures, autosomal recessive (OMIM:617820, 2/2)
- POMT1: POMT1-related limb-girdle muscular dystrophy R11 (ORPHA:86812, occasional)
- BAP1: Kury-Isidor syndrome (OMIM:619762, 2/10)
- PUF60 (poly(U) binding splicing factor 60): Intellectual disability-cardiac anomalies-short stature-joint laxity syndrome (ORPHA:508498, occasional); 8q24.3 microdeletion syndrome (ORPHA:508488, frequent)
- CNOT3: intellectual developmental disorder with speech delay, autism, and dysmorphic facies (OMIM:618672, 7/16)
- RFX7: intellectual developmental disorder, autosomal dominant 71, with behavioral abnormalities (OMIM:620330, 5/12)
- TM4SF20: specific language impairment 5 (OMIM:615432, 4/15)
- GNAO1: Early infantile developmental and epileptic encephalopathy (ORPHA:1934, occasional)
- NPRL2: Familial focal epilepsy with variable foci (ORPHA:98820, occasional)
- CAPRIN1: neurodevelopmental disorder with language impairment, autism, and attention deficit-hyperactivity disorder (OMIM:620782, 9/12)
- KCNA1 (potassium voltage-gated channel subfamily A member 1): Early infantile developmental and epileptic encephalopathy (ORPHA:1934, occasional)
- MSL2: Karayol-Borroto-Haghshenas neurodevelopmental syndrome (OMIM:620985, 3/7)
- NDN: Prader-Willi syndrome due to maternal uniparental disomy of chromosome 15 (ORPHA:98754, frequent); Prader-Willi syndrome due to paternal deletion of 15q11q13 type 2 (ORPHA:177904, frequent); Prader-Willi syndrome due to paternal deletion of 15q11q13 type 1 (ORPHA:177901, frequent)
- TCEAL1: neurodevelopmental disorder with gait disturbance, dysmorphic facies, and behavioral abnormalities, X-linked (OMIM:301094, 4/7)
- KAT8 (lysine acetyltransferase 8): Li-Ghorbani-Weisz-Hubshman syndrome (OMIM:618974, 2/9)
- TNRC6B: global developmental delay with speech and behavioral abnormalities (OMIM:619243, 8/17)
- SLC35A3: Autism spectrum disorder-epilepsy-arthrogryposis syndrome (ORPHA:370943, obligate); autism spectrum disorder - epilepsy - arthrogryposis syndrome (OMIM:615553, 8/8)
- SETD1B: intellectual developmental disorder with seizures and language delay (OMIM:619000, 2/2)
- SATB2: SATB2-associated syndrome due to a pathogenic variant (ORPHA:576283, frequent)
- PPP2R5C: Houge-Janssens syndrome 4 (OMIM:621185, 4/22)
- WBP4: NEURODEVELOPMENTAL DISORDER WITH HYPOTONIA, FEEDING DIFFICULTIES, FACIAL DYSMORPHISM, AND BRAIN ABNORMALITIES (OMIM:620852, 4/6)
- REL: 2p15p16.1 microdeletion syndrome (ORPHA:261349, frequent)
- DST: congenital myopathy 29 (OMIM:621510, 1/9)
- AFG2A: Microcephaly-intellectual disability-sensorineural hearing loss-epilepsy-abnormal muscle tone syndrome (ORPHA:457351, frequent)
- MED12L: Nizon-Isidor syndrome (OMIM:618872, 4/7)
- KDM3B: Diets-Jongmans syndrome (OMIM:618846, 3/15)
- SPEN (spen family transcriptional repressor): Radio-Tartaglia syndrome (OMIM:619312, 18/28)
- CREBBP: Menke-Hennekam syndrome 1 (OMIM:618332, 13/24); Menke-Hennekam syndrome (ORPHA:592574, frequent)
- SIN3A: chromosome 15q24 deletion syndrome (OMIM:613406, 1/11); SIN3-related intellectual disability syndrome due to a point mutation (ORPHA:500166, frequent)
- PIGS: glycosylphosphatidylinositol biosynthesis defect 18 (OMIM:618143, 2/6)
- KAT6A (lysine acetyltransferase 6A): autosomal dominant intellectual disability-craniofacial anomalies-cardiac defects syndrome (OMIM:616268, 4/8)
- GNAI1: neurodevelopmental disorder with hypotonia, impaired speech, and behavioral abnormalities (OMIM:619854, 7/21)
- ZNF711: intellectual developmental disorder, X-linked 97 (OMIM:300803, 2/11)
- FRA10AC1: neurodevelopmental disorder with growth retardation, dysmorphic facies, and corpus callosum abnormalities (OMIM:620113, 1/5)
- DYRK1A: Intellectual disability syndrome due to a DYRK1A point mutation (ORPHA:464311, frequent); DYRK1A-related intellectual disability syndrome due to 21q22.13q22.2 microdeletion (ORPHA:268261, occasional)
- PLXNA1: Dworschak-Punetha neurodevelopmental syndrome (OMIM:619955, 3/7)
- SOX11: Coffin-Siris syndrome (ORPHA:1465, occasional)
- SCN1B: Early infantile developmental and epileptic encephalopathy (ORPHA:1934, occasional); Genetic epilepsy with febrile seizure plus (ORPHA:36387, very rare); Dravet syndrome (ORPHA:33069, frequent)
- YWHAZ (tyrosine 3-monooxygenase/tryptophan 5-monooxygenase activation protein zeta): Popov-Chang syndrome (OMIM:618428, 1/1)
- ANK3: ANK3-related intellectual disability-sleep disturbance syndrome (ORPHA:356996, frequent)
- PHF21A (PHD finger protein 21A): intellectual developmental disorder with behavioral abnormalities and craniofacial dysmorphism with or without seizures (OMIM:618725, 3/6)
- TRIP12: Clark-Baraitser syndrome (OMIM:617752, 6/8)
- KDM6B (lysine demethylase 6B): neurodevelopmental disorder with coarse facies and mild distal skeletal abnormalities (OMIM:618505, 44/75)
- PSMC3: deafness, cataract, impaired intellectual development, and polyneuropathy (OMIM:619354, 2/3)
- MEF2C: 5q14.3 microdeletion syndrome (ORPHA:228384, very frequent)
- SBDS: Shwachman-Diamond syndrome (ORPHA:811, occasional)
- AFF2: FRAXE intellectual disability (ORPHA:100973, frequent)
- PTEN: Macrocephaly-intellectual disability-autism syndrome (ORPHA:210548, very frequent)
- GABBR1: neurodevelopmental disorder with language delay and variable cognitive abnormalities (OMIM:620502, 1/4)
- DPYSL5: Ritscher-Schinzel syndrome 4 (OMIM:619435, 1/8)
- CDH2: agenesis of corpus callosum, cardiac, ocular, and genital syndrome (OMIM:618929, 2/8)
- HNRNPH2: intellectual developmental disorder, X-linked, syndromic, Bain type (OMIM:300986, 3/6)
- MED13L: Developmental delay-facial dysmorphism syndrome due to MED13L deficiency (ORPHA:369891, frequent)
- KCNN2: neurodevelopmental disorder with or without variable movement or behavioral abnormalities (OMIM:619725, 6/10)
- NTRK2 (neurotrophic receptor tyrosine kinase 2): obesity, hyperphagia, and developmental delay (OMIM:613886)
- EXT2: seizures-scoliosis-macrocephaly syndrome (OMIM:616682)
